Organism: Caenorhabditis elegans
Source: WormEnrichr library Coexpression Predicted GO Biological Process 2018
Set type: genes predicted for the term from their co-expression with genes already linked to it

Genes (150):
- gei-4 (BZIP domain-containing protein)
- toca-1 (Transducer of Cdc42-dependent actin assembly protein 1 homolog)
- lin-17 (Frizzled-4)
- unc-44 (AO66 ankyrin;Ankyrin-2;Trans-sialidase;UNC-44;ZU5 domain-containing protein)
- iff-2 (Eukaryotic translation initiation factor 5A-2)
- pmk-1 (Mitogen-activated protein kinase pmk-1)
- unc-70 (Spectrin beta chain)
- apb-1 (AP complex subunit beta)
- pmk-2 (Mitogen-activated protein kinase pmk-2;mitogen-activated protein kinase)
- pmk-3 (Mitogen-activated protein kinase pmk-3;mitogen-activated protein kinase)
- ceh-16 (Homeobox protein engrailed-like ceh-16)
- pptr-1 (Serine/threonine-protein phosphatase 2A regulatory subunit pptr-1)
- hrpa-2 (RRM domain-containing protein)
- lgl-1 (Lethal giant larvae homologue 2 domain-containing protein)
- let-19 (Mediator of RNA polymerase II transcription subunit 13)
- ced-11 (Protein ced-11)
- rabr-1 (RAB family)
- hlh-30 (Helix-loop-helix protein 30)
- nsy-1 (Mitogen-activated protein kinase kinase kinase nsy-1;mitogen-activated protein kinase kinase kinase)
- ceh-27 (Homeobox domain-containing protein)
- dhhc-10 (Palmitoyltransferase)
- arx-6 (putative actin-related protein 2/3 complex subunit 4)
- eat-16 (RGS domain-containing protein;Regulator of G-protein signaling 7)
- pha-4 (Defective pharyngeal development protein 4)
- unc-84 (Nuclear migration and anchoring protein unc-84)
- unc-112 (Protein unc-112)
- hmg-1.1 (HMG box domain-containing protein)
- ptrn-1 (Patronin (microtubule-binding protein) homolog)
- his-71 (Histone H3.3 type 1)
- lit-1 (Serine/threonine kinase NLK)
- kal-1 (WAP-type 'four-disulfide core)
- lrch-1 (Calponin-homology (CH) domain-containing protein)
- myrf-2 (Myelin regulatory factor homolog 2, N-terminal)
- gldi-4 (ZZ-type domain-containing protein)
- lin-66 (GATA-type domain-containing protein)
- tbx-2 (T-box protein 2)
- ogt-1 (UDP-N-acetylglucosamine--peptide N-acetylglucosaminyltransferase;protein O-GlcNAc transferase)
- sup-12 (RRM domain-containing protein)
- mec-8 (RRM domain-containing protein)
- rgl-1 (Ral guanine nucleotide dissociation stimulator-like 1)
- ain-1 (ALG-1 INteracting protein)
- egl-30 (Guanine nucleotide-binding protein subunit alpha)
- sox-2 (HMG box domain-containing protein;Transcription factor sox-2)
- unc-129 (BMP-like protein unc-129)
- dep-1 (Receptor-type tyrosine-protein phosphatase dep-1)
- ina-1 (Integrin alpha ina-1)
- mig-15 (Serine/threonine-protein kinase mig-15)
- spc-1 (Spectrin alpha chain)
- dct-1 (NIP3 homolog)
- dpy-23 (AP-2 complex subunit mu)
- chd-3 (Chromodomain-helicase-DNA-binding protein 3 homolog)
- mig-10 (Abnormal cell migration protein 10)
- vab-3 (Paired box protein 6 homolog)
- dlg-1 (Disks large homolog 1)
- lnp-1 (Endoplasmic reticulum junction formation protein lunapark;Endoplasmic reticulum junction formation protein lunapark-1)
- cnt-2 (Arf-GAP with ANK repeat and PH domain-containing protein cnt-2)
- rho-1 (Ras-like GTP-binding protein rhoA)
- wbp-2 (GRAM domain-containing protein)
- sek-1 (Dual specificity mitogen-activated protein kinase kinase sek-1)
- nhr-25 (Nuclear hormone receptor family member nhr-25)
- sup-26 (RRM domain-containing protein)
- asd-2 (K Homology domain-containing protein;RNA-binding protein asd-2)
- eya-1 (Protein phosphatase eya-1)
- ftt-2 (14-3-3 domain-containing protein;14-3-3-like protein 2)
- ain-2 (ALG-1)
- pkn-1 (protein kinase C)
- dpy-22 (Mediator of RNA polymerase II transcription subunit 12)
- let-607 (CREB-H transcription factor homolog let-607)
- kpc-1 (Furin-like protease kpc-1)
- ebax-1 (SWIM-type domain-containing protein)
- zip-2 (Transcription factor zip-2)
- mig-2 (Ras-related C3 botulinum toxin substrate 1;Signal recognition particle protein)
- grdn-1 (Girdin homolog)
- unc-62 (Homeobox protein unc-62)
- unc-5 (Netrin receptor unc-5)
- klc-2 (Kinesin light chain)
- sup-37 (C2H2-type domain-containing protein)
- jph-1 (Junctophilin-1)
- let-60 (Ras protein let-60)
- ksr-1 (Kinase suppressor of Ras A)
- shn-1 (Protein shank)
- obr-3 (PH domain-containing protein)
- zfp-1 (Zinc finger protein zfp-1)
- nhr-49 (NR LBD domain-containing protein;Nuclear hormone receptor family member nhr-49)
- jmjd-3.1 (JmjC domain-containing protein;Lysine-specific demethylase jmjd-3.1)
- lin-10 (Protein lin-10)
- daf-3 (Smad protein daf-3)
- pix-1 (SH3 domain-containing protein)
- unc-83 (KASH domain-containing protein;Nuclear migration protein unc-83)
- cst-1 (Serine/threonine-protein kinase cst-1 37kDa subunit)
- unc-73 (CRAL-TRIO domain-containing protein;DH domain-containing protein;Rho guanine nucleotide exchange factor 26;Triple functional domain protein)
- unc-130 (Forkhead box protein unc-130)
- tlp-1 (Zinc finger protein tlp-1)
- rcan-1 (Calcipressin-like protein)
- mak-2 (MAP kinase-activated protein kinase mak-2)
- hif-1 (Hypoxia-inducible factor 1;PAS domain-containing protein)
- ceh-20 (Homeobox protein ceh-20)
- epc-1 (Enhancer of polycomb-like protein)
- zip-9 (BZIP domain-containing protein)
- mig-13 (Abnormal cell migration protein 13)
- sma-9 (Transcription factor sma-9)
- ham-2 (Zinc finger protein ham-2)
- elt-3 (Transcription factor elt-3)
- ZC190.4 (SAM domain-containing protein)
- ptp-3 (Tyrosine-protein phosphatase Lar-like;protein-tyrosine-phosphatase)
- ags-3 (Activator of G protein signaling;TPR_REGION domain-containing protein;Tetratricopeptide repeat protein 28)
- puf-9 (PUM-HD domain-containing protein)
- dgn-1 (Dystroglycan 1)
- egl-44 (TEA domain-containing protein;Transcription enhancer factor-like protein egl-44)
- zag-1 (Zinc finger E-box-binding homeobox protein zag-1)
- cwn-2 (Protein Wnt-2)
- fox-1 (Sex determination protein fox-1)
- amph-1 (Amphiphysin)
- his-72 (Histone H3.3 type 2)
- lin-59 (putative histone-lysine N-methyltransferase lin-59)
- ced-10 (Ras-related protein ced-10)
- dhcr-7 (7-dehydrocholesterol reductase)
- pros-1 (Homeobox protein prospero homolog 1)
- sax-3 (Protein sax-3)
- let-526 (ARID domain-containing protein)
- sucl-1 (Succinate--CoA ligase)
- apl-1 (Amyloid-beta-like protein)
- sqst-1 (ZZ-type domain-containing protein)
- afd-1 (Afadin;FHA domain-containing protein;PDZ domain-containing protein)
- hmg-1.2 (High mobility group protein 1.2)
- alg-1 (Protein argonaute-1)
- unc-97 (LIM domain-containing protein unc-97)
- syx-3 (Putative syntaxin-3)
- dsh-1 (DiSHevelled related)
- hlb-1 (Liprin-beta homolog)
- ceh-37 (Homeobox domain-containing protein;Homeobox protein ceh-37)
- syd-2 (Liprin-alpha)
- cdc-14 (Tyrosine-protein phosphatase cdc-14)
- vhp-1 (Tyrosine-protein phosphatase vhp-1;protein-tyrosine-phosphatase)
- epg-9 (Autophagy-related protein 101)
- aex-3 (MAP kinase-activating death domain protein)
- epg-7 (Autophagy-related protein 11 C-terminal domain-containing protein)
- nol-53 (Ribosome biogenesis protein NOP53)
- madd-2 (E3 ubiquitin-protein ligase TRIM9)
- cbp-1 (Protein cbp-1)
- kin-20 (Casein kinase I isoform delta)
- sdn-1 (Syndecan;putative syndecan)
- atg-2 (Autophagy-related protein 2)
- ldb-1 (LIM domain-binding protein 1;LIM interaction domain-containing protein)
- dpy-27 (Chromosome condensation protein dpy-27)
- gpb-2 (Guanine nucleotide-binding protein subunit beta-2)
- casc-3 (Protein CASC3)
- Y82E9BR.14 (Glycolipid transfer protein domain-containing protein)
- C17H11.6 (RBR-type E3 ubiquitin transferase)
- cyd-1 (G1/S-specific cyclin-D)

Gene list: positive regulation of transcription from RNA polymerase II promoter involved in defense response to Gram-negative bacterium (GO:1902097)
